KCNQ3 (Homo sapiens): relations recorded in curated interaction databases

KCNQ3 interacts with AKT2 (BioGRID) [PMID 33961781]; CALM1 (HPRD) [PMID 12032157]; CALM2 (HPRD) [PMID 12032157]; CALM3 (HPRD) [PMID 12032157]; KCNQ2 (BioGRID/HPRD) [PMID 12524525, 12890507]; KCNQ4 (HPRD) [PMID 10025409]; KCNQ5 (BioGRID/HPRD) [PMID 12890507]; SRXN1 (BioGRID) [PMID 33961781]; TRAPPC10 (BioGRID) [PMID 33961781]; TRAPPC4 (BioGRID) [PMID 33961781]; TRAPPC6B (BioGRID) [PMID 33961781]; TRAPPC9 (BioGRID) [PMID 33961781]; WDR73 (BioGRID) [PMID 33961781].
KCNQ3 is in a complex with KCNQ2 (CORUM) [PMID 10781098]; KCNQ5 (CORUM) [PMID 12890507].